# spliceosomal complex assembly

Organism: Aspergillus nidulans FGSC A4
Source: Gene Ontology annotations
Aspect: biological process
Evidence codes: IBA biological aspect of ancestor; IEA electronic annotation

The aggregation, arrangement and bonding together of a spliceosomal complex, a ribonucleoprotein apparatus that catalyzes nuclear mRNA splicing via transesterification reactions.

Genes annotated directly (7):
- ANIA_02420 (U2 snRNP complex subunit HSH155): involved in, IBA; IEA
- ANIA_04458 (mRNA splicing protein SAD1): involved in, IBA; IEA
- ANIA_06681 (splicing factor u2af large subunit): involved in, IBA; IEA
- ANIA_06913 (ubiquitin-specific protease UBP1): involved in, IBA
- ANIA_07185 (protein srpkA): involved in, IBA
- ANIA_07290 (PHF5 family protein): involved in, IEA
- clf1 (protein clf1): involved in, IBA

Further genes annotated to more specific terms (8):
isy1 ANIA_01635 ANIA_01188 ANIA_05530 ANIA_09090 ANIA_01776 ANIA_04431 AN1951

Identifier: GO:0000245
Parent terms: is a protein-RNA complex assembly; part of mRNA splicing, via spliceosome
Child terms with annotated genes: cis assembly of pre-catalytic spliceosome (1); mRNA splice site recognition (6); U2-type prespliceosome assembly (2)
